Factor: Stat1 (signal transducer and activator of transcription 1)
Organism: Mus musculus
Source: ChIP-Atlas target genes
Method: ChIP-seq peaks within 1 kb of the transcription start site, averaged over public experiments; at most 1,000 genes are listed

Genes ranked by mean peak score (1000):
Irf9, Stat3, Stat2, Rtp4, Irgm2, Irgm1, Bst2, Ifi27, Gbp6, Igtp, Gm12250, Tap1, Psmb9, Zbp1, Irf1, Gbp7, Stat1, Pnp, Oasl2, Mrpl30, Mitd1, H2-T24, Nfat5, Ifi211, Ifi204,
Arid5a, Csf1, Ifit3b, Usp18, Shisa5, Irf8, Tgtp2, Oas2, Mndal, Oas1c, Oas1b, Batf2, Gna13, Gbp3, Ifit3, Trim34a, Parp10, Irf2, Ifi203, Parp9, Dtx3l, Sbno2, Serpina3g, Serpina3f, Ifi47,
Xaf1, Parp12, Alpk1, Il18bp, Gm12185, Parp11, Trim12c, Cd274, Asmt, Trim30a, Samhd1, Tmem140, Pml, Ccl12, Psmd3, B2m, Gtf2a2, Bcl6, Ifitm3, Iigp1c, Icam1, Oasl1, Serpinb6a, Ripk1, Lsm4,
Tor1aip1, Art3, Wdr25, Wars1, Adar, Calhm6, Nras, Rtn2, Fcgr4, Etv6, Ifit1bl2, Ifit1, Trim21, Cmpk2, Samd9l, Tmem184b, Tor3a, Noc4l, Ddx51, Rab5a, Nfyb, C1qb, Oas1a, Ogfr, Trim30d,
Elmo2, Slamf8, Rrp9, Parp3, Trim5, Kat6a, Daxx, Irf7, Socs3, Clec2d, Gbp2, Ifi207, Slfn8, Vps28, Phf11d, Cfap126, Isg15, Cmtr1, Ddx60, Il18rap, Akt2, Ifi206, Nup153, Arf6, Slfn9,
Lgals3bp, Uba7, Trim12a, Gbp10, Oas3, Casp8, Slfn5, Whr1, Dxo, Apol9b, Apol9a, Ifih1, Gadd45b, Ubash3b, Nampt, Mpeg1, Ranbp2, Trappc2l, Galns, Mx2, Cox18, Tars1, Eif2ak2, Crem, Ifi208,
Trim25, Chmp4b, Ifi205, Gbp9, Ifi213, Fcgr1, Gvin1, Gvin2, Oas1g, Sp100, Ccdc126, Ascc3, Snx10, Sppl2a, Map4k1, Eif3k, Runx1, Tgtp1, Iigp1, Ifnar2, Ifi35, Socs1, Elmod2, Zc3hav1, Zfp58,
Lrrc51, Taf4b, BC147527, Cish, Katnb1, Crebrf, Furin, Parp14, Tent4a, Ankfy1, Hnrnpr, C1s1, Skap2, Ccdc150, Poli, Cd40, Mtfr2, Gbp5, Fastk, Nmi, Jak3, Tspan4, Efhb, Cox7a2, Isoc2b,
Trim56, Myd88, Nsun4, Sspn, Mob3c, Zfp317, Sting1, Dcp2, Zfp429, Or10aa1, Treml2, Ly6a, Tapbp, Snf8, Vangl2, Cuta, Ppme1, C2cd3, Snu13, Gpr146, Rsrc2, Kntc1, Arih1, Rps29, Smc6,
Gen1, Ctnna1, Tbc1d13, Mx1, Cep128, Dclre1c, Bltp2, Atg16l1, Nupr1, Psen2, Cltc, Hjurp, A730008H23Rik, Mlkl, Hnrnpa0, Soat2, Mt1, Pih1d1, Aldh16a1, Klrk1, Prkce, Lmo4, Tmem59, Tceanc2, Apobec3,
Aars1, Wfdc17, Man1a, Nek11, Aste1, Plec, Herc6, Usp27x, Nipsnap3b, Nbn, Trem2, Birc3, Nsmce1, Maff, Adck1, Gfus, F830016B08Rik, Casp4, Fgl2, Il3ra, Zmynd8, Slc35e1, Mysm1, Zcwpw2, Azi2,
Tfpt, Prpf31, Zfp341, Fbxo30, Rsad2, Med7, C1rl, Gm5431, Slc15a3, Lcp2, Pprc1, Sfi1, Anxa2r1, Pde4b, Taf5, Rpl22, Sugct, Mettl21a, Tcirg1, Mplkip, Aig1, Pnp2, Mob4, Il1rn, Osbpl1a,
Lsm6, Ino80, Kri1, Ppa1, Ergic2, Sde2, Nsd3, Exosc4, Zfp456, Mrpl44, Ccdc25, Farsa, Ifi44, Tut1, Akap10, Gbp4, Syp, Nme1, Clec4a1, Tdrd7, Ubr1, Ndufv1, Fhip1b, Fas, Abhd11,
Serpina3i, Zfp1, Rin3, Ltbr, Tmem219, Kmt2a, Trim30c, Muc1, Utp3, Nudcd1, Eny2, Wdr7, Il6st, Glg1, Taco1, Arl8b, Ncoa7, Phf11b, Fcrlb, Mapk13, Ehd1, Ube2j2, Psme1, Tmem101, Tlr3,
P2ry14, Ap1g1, Mzt2, Atp10a, H4c3, Smim26, Wdfy3, Orai1, Wdr36, Psmb8, Nup58, Rab18, Dcp1a, Ubb, Cdk19, Insig1, Ssbp2, Il18, Bco2, Gosr2, Rnf31, Psme2, Spty2d1, Nfkbiz, Nuf2,
Atrnl1, D16Ertd472e, Marchf1, Rassf2, Nlrp1b, Med23, Ccl3, Fzd7, Tnfaip3, Flot2, F3, Lgals9, Lilrb4b, Vps54, Arl6ip1, Tnp2, Lrp8, Zfp473, Vrk3, Xrcc6, Desi1, Cul7, Ralgds, Cenpu, Dennd6b,
Drg2, Dynlt2a2, Dynlt2a3, Kifc5b, Trim26, Slc41a1, Opa1, Cgas, Pak1ip1, Fam227b, Dtwd1, Rpl27, Prpf18, Akna, Isg20, Pibf1, Dis3, Tcerg1, Vcf1, Mtnap1, Selp, Nsfl1c, Cpsf1, Fyco1, Lair1,
Atp7a, Pik3cd, Cutc, Cox15, C4b, Cfb, Phf11a, Prr14l, Mrpl39, Rnf44, Csf2ra, Osmr, Tatdn3, Nsl1, Stag1, Gm4925, Arl1, Chid1, Pla2g4a, Dffb, Cep104, H2-K1, Acaa1a, Nvl, Supt4a,
Ikzf4, Helz2, Htra2, Lig4, Atf6, Stxbp3, Tpt1, Stat5b, Ada, Gm7609, Mrpl1, Trib1, Pex3, Adat2, Tcte3, Xrn2, Golgb1, H2-Q4, Pa2g4, Mcl1, Lilrb4a, Dek, Tbl3, Epsti1, Nup54,
Phax, Aldh7a1, Mtf2, Csk, Rbck1, Ca13, Cfap298, Tfap4, Mtg1, Ctse, Chkb, Qtgal, Fam111a, Zfp945, Sp110, Brd2, Znhit1, Plod3, Dhx58, Rapgef6, Slfn10, Myo5a, Zup1, Snrnp200, Enthd1,
1810024B03Rik, Tnfaip8, Dynlt2b, Zfp444, Stx16, Krr1, Ints5, Ndufs7, Rmdn3, Cfh, Mtmr14, Gcc1, Gorasp2, Dus1l, Uchl5, Ro60, Mettl25, Ccdc59, Atg10, Tor1aip2, Grk6, Ptcd2, Mrps27, Ermard, Rbm27,
Abhd13, Ppm1k, C1d, Sltm, Ube2l3, Ermardl2, Nabp2, Lims1, Gm4841, Orc4, Mbd5, Ikzf5, Utp23, Zfp560, Zfp398, Slx1b, Bola2, Acadsb, Cpeb3, Sult6b2, Lpp, Lgals8, Crebzf, Pgghg, Ap4e1,
Dpp9, Tcf4, Mrps18c, Helq, Tfec, Rbm45, Ly96, Med6, Ciita, Slc39a13, Hacd4, Zfp458, Yipf2, Timm29, Ddx20, Htt, Ttbk2, Ermardl1, Nol8, Cenpp, Hook2, Flot1, Nudt15, U2surp, Sf3b3,
Cog4, Snrnp27, Selenom, Dnttip2, Slc7a11, Cyrib, Apol6, Rpa2, Rbm43, Map1lc3b, Cstad, H13, Gyg1, Rsl1, Mul1, Marchf5, Txnl4b, Dhx38, Snrnp35, Ociad1, Chmp5, Bag1, Thg1l, Snrpd3, Gucd1,
Man2c1, Med4, Apobec1, Aaas, Hipk3, Scamp3, Tmx3, Scp2, Ankrd24, Rnf38, Txnrd1, Nup214, Cxcl10, Tpp2, Anxa7, Kifc1, Pld3, 2310022A10Rik, Mecr, Plk2, Mrpl52, Dyrk2, Actr2, Rrn3, Fam149b,
Ecd, Tmem242, Aldh18a1, Crppa, Gtf2h3, Eif2b1, Rbm34, Snrpc, Cstf2t, Dnajc13, Cbl, Id2, Mettl23, Smarcd2, C87436, Tlr4, Csrp1, Pigv, Ms4a6d, Gabarap, Trappc14, Trp53rkb, Psmg3, Sirt6, Rmp64,
Ccdc107, Gpr155, Eif4ebp1, Rexo4, Vars1, D17H6S56E-5, Ncbp3, Ddit3, Aoah, Trip11, Srp19, Map3k1, Rps26, Ddost, Nfkb2, Rtn4, Ngdn, Hap1, Gbp8, Mrpl21, Ighmbp2, Zeb2, Dusp13, Tinf2, Wdr77,
Atp5pb, Bms1, Mmgt2, Lrrc75a, Hnrnph2, Gla, Esyt1, Rbm39, Btbd8, Diaph1, Casp12, Chordc1, Yars1, S100pbp, Dnaaf10, Pno1, Rwdd1, Arhgdib, Irf5, Zfp455, Raf1, Smim40, Nup133, Fra10ac1, Cast,
Galk2, Zfp408, Xrn1, Slc66a2, Rpl17, Kif22, Zfp568, Klhl20, Abhd17b, 1110059E24Rik, Stmp1, Zbtb40, Snx2, Kbtbd7, Acp2, Parp2, Haspin, 9930111J21Rik2, Rffl, Ino80c, Fam53c, Ccl2, Clptm1l, Clec12a, Mrps31,
Rpl29, Pi4k2a, Virma, Mgst1, Ppp2r5b, Ppp1r12c, Ubn2, Ptprc, Palb2, Dctn5, Rbm25, Klhdc4, Kansl3, C3ar1, Sphk2, Rpl18, Fos, Txlna, Il6, H2-L, H2-D1, Ccnl1, Cops2, Xtbd1, Psmb10,
Mrpl12, Gclm, Abcd4, Ifi209, Adprs, Nfxl1, Isy1, Smg8, Dcaf1, Ssbp1, Txndc9, Eif5b, Nme2, Ubtd1, Dhrs9, Rabggta, Arf3, Brca2, Ciz1, P2ry13, Tmem229b, Adnp, Dpy19l4, Kcnab1, Pdss1,
Dhx8, Apod, Rps19bp1, Otud5, Stx12, Pcbp2, Pafah2, Spag1, Rbm28, Steap4, Atxn2l, Ube2f, Wdr70, Slc39a1, Kctd5, Ift46, Cst3, Serinc5, Cdk5rap3, Znhit3, Napg, Mideas, Prmt5, 9930111J21Rik1, Hapstr1,
Tbc1d14, Trip4, Miga2, Gmfg, Lhfpl7, Togaram1, Klhl28, Wwox, Abca1, Mcrs1, Tmem209, Rap1b, Oga, Uspl1, Samd4b, Fblim1, Cd14, Fez2, Gipc1, Ssmem1, Mterf1a, Hmbs, Rbks, Pheta1, Pdcd7,
Babam2, C1qc, Psmb2, Ttc4, Fem1c, Atg101, Ints12, Gstcd, Spag9, Sf3a3, Ift56, Pla2g15, Gsk3a, Gtf3c3, Atp5mc2, Tent5a, Serping1, Prkra, Bard1, Emp1, H3c6, Nlrp3, Pcgf5, Sdhaf2, Cpsf7,
Trmt2a, Ranbp1, Rbm48, Pex1, Polr1has, Polr1h, Plscr1, Fbxo7, Iqch, Aagab, Pgap2, Ccr1, Golga7, Them4, Dennd4b, Casp1, Ints10, Mettl13, Slc9a1, Pbx1, Prkdc, Mcm4, Psmc6, Map3k8, Polg,
Chd8, Phip, Stk40, Cep120, Mdc1, Ddx18, Lsg1, Eapp, Tjp3, Zfp90, Poc5, Dcaf10, Rps7, Ptma, Mterf1b, Ppip5k2, Gin1, Rbx1, Sbno1, Ccl4, Ciao3, Rigi, Lmo2, Neil1, Srpra,
Foxred1, Rom1, Eml3, Slc33a1, Ebp, Tedc2, Ptcd1, Cpsf4, Rtraf, Arl14ep, Asxl2, Asb16, Cdk7, Vrk1, Ubxn1, H4c14, Clec4a2, Tbc1d7, Spdye4b, Rbak, Rad54l2, Rhoq, Elovl1, Cnot10, Edc4,
Resf1, Slc17a5, Calm3, Tefm, Wdr11, Wdr45b, Tspo, Rnasel, Txn2, Gpatch4, Cenpe, Hdac1, Sh3bp2, Pitpnb, Tank, Hsd3b7, Nars2, Timeless, Mrps33, Akap9, Rps20, Ifitm2, Ints14, Sod2, Ifit1bl1,
Cops8, Nol10, Trp53rka, Ptk2, Ncbp2, Ncbp2as2, Ubr7, Gon7, Gm20604, Epha7, Eif3f, Kdm5a, Rab6a, Polr2m, Rnf185, Pnpo, Prodh, Tigd5, Eef1d, Spring1, Rnft2, Ddx46, Zfpl1, Cdca5, Arel1,
L3hypdh, Jkamp, Tfeb, Cdiptos, Cdipt, Tnip2, Atp6v0a1, Ndufs2, Naprt, Slc17a8, Cdt1, H2-T10, Zc3h7a, Vta1, Ift38, 1700037C18Rik, H4c1, Tyw5, Maip1, Jun, Eps15, Picalm, H3c1, Pan2, Get1
